microRNA set: Huntington disease
Species: Mus musculus
Database: miEAA, MNDR precursor

microRNAs (29):
mmu-mir-693, mmu-mir-183, mmu-mir-29a, mmu-mir-132, mmu-mir-429, mmu-mir-143, mmu-mir-744, mmu-mir-22, mmu-mir-222, mmu-mir-181d, mmu-mir-674, mmu-mir-335, mmu-mir-199b, mmu-mir-152, mmu-mir-141, mmu-mir-200c, mmu-mir-96, mmu-mir-384, mmu-mir-34a, mmu-mir-221, mmu-mir-369, mmu-mir-200a, mmu-mir-448, mmu-mir-326, mmu-mir-216a,
mmu-mir-182, mmu-mir-361, mmu-mir-135b, mmu-mir-136
